# neurodevelopmental disorder with structural brain abnormalities and craniofacial abnormalities

Organism: Homo sapiens
Source: Rat Genome Database disease ontology annotations
Evidence codes: IAGP association of genotype and phenotype

A congenital nervous system abnormality characterized by ventriculomegaly, cerebellar hypoplasia, corpus callosum agenesis, abnormal head size, and abnormal craniofacial and skeletal defects including bilateral clubfeet that has material basis in homozygous mutation in the SNAPIN gene on chromosome 1q21.

Genes annotated directly (1):
- SNAPIN (SNAP associated protein): IAGP from OMIM; IAGP from ClinVar PMID:25741868

Identifier: DOID:0070714
Synonyms: NEDBAC
Parent terms: is a autosomal recessive disease; is a congenital nervous system abnormality
